Organism: Xenopus laevis
Source: Gene Ontology annotations
Aspect: molecular function
Evidence codes: IEA electronic annotation

Genes annotated directly (1):
- gart.L: enables, IEA

GO term: phosphoribosylglycinamide formyltransferase activity
Catalysis of the reaction: 10-formyltetrahydrofolate + N1-(5-phospho-D-ribosyl)glycinamide = tetrahydrofolate + N2-formyl-N1-(5-phospho-D-ribosyl)glycinamide.
Identifier: GO:0004644
Parent terms: is a hydroxymethyl-, formyl- and related transferase activity
